abnormal circulating glucose level
Mus musculus, Mouse Genome Informatics, Mammalian Phenotype annotations of single-gene genotypes

any anomaly in the concentration in the blood of the major monosaccharide of the body

Identifier: MP:0000188
Synonyms: abnormal blood glucose level
Parent terms: is a abnormal glucose homeostasis; is a abnormal blood homeostasis
Child terms with annotated genes: increased circulating glucose level (562); decreased circulating glucose level (674); abnormal fasting circulating glucose level (469)
Further genes annotated only to more specific terms: 1148

Genes whose perturbation gives this phenotype (34):
- Pla2g1b (phospholipase A2, group IB, pancreas): Pla2g1b<tm1Dyh>/Pla2g1b<tm1Dyh> PMID:12376327
- Tlr4 (toll-like receptor 4): Tlr4<Lps-d>/Tlr4<Lps-d> PMID:17519423
- Slc5a1 (solute carrier family 5 (sodium/glucose cotransporter), member 1): Slc5a1<Gt(OST315271)Lex>/Slc5a1<Gt(OST315271)Lex> PMID:23149623
- Slc43a2 (solute carrier family 43, member 2): Slc43a2<Gt(258C1)Cmhd>/Slc43a2<Gt(258C1)Cmhd> PMID:25480797
- Klb (klotho beta): Klb<tm1.1Akha>/Klb<tm1.1Akha> PMID:23209629
- Prf1 (perforin 1 (pore forming protein)): Prf1<tm1Sdz>/Prf1<tm1Sdz> PMID:9314549
- Ciita (class II transactivator): Ciita<tm1Ccum>/Ciita<tm1Ccum> PMID:10201997
- Or4m1 (olfactory receptor family 4 subfamily M member 1): Or4m1<em1Tshu>/Or4m1<em1Tshu> PMID:31798959
- Cnot6l (CCR4-NOT transcription complex, subunit 6-like): Cnot6l<tm1Tya>/Cnot6l<tm1Tya> PMID:30926667
- Csf2 (colony stimulating factor 2 (granulocyte-macrophage)): Csf2<tm1Mlg>/Csf2<tm1Mlg> PMID:18765677
- Sgms2 (sphingomyelin synthase 2): Sgms2<tm1Kenw>/Sgms2<tm1Kenw> PMID:21669879
- Irs2 (insulin receptor substrate 2): Irs2<tm1Mfw>/Irs2<tm1Mfw> PMID:11812758
- Nos2 (nitric oxide synthase 2, inducible): Nos2<tm1Mrl>/Nos2<tm1Mrl> PMID:10919259
- Gena391: Gena391/Gena391<+>
- Bad (BCL2-associated agonist of cell death): Bad<tm1Sjk>/Bad<tm1Sjk> PMID:18223655
- Mirc13: Mirc13<tm1Biat>/Mirc13<tm1Biat> PMID:25985365
- Cidea (cell death-inducing DNA fragmentation factor, alpha subunit-like effector A): Cidea<tm1Pli>/Cidea<tm1Pli> PMID:12910269
- Dnajb9 (DnaJ heat shock protein family (Hsp40) member B9): Dnajb9<Gt(KST256)Byg>/Dnajb9<Gt(KST256)Byg> PMID:24336520
- Rtn2 (reticulon 2 (Z-band associated protein)): Rtn2<tm1Lex>/Rtn2<tm1Lex> PMID:19720795
- Crh (corticotropin releasing hormone): Crh<tm1Maj>/Crh<tm1Maj> PMID:7830793; Crh<tm1Maj>/Crh<tm1Maj> PMID:10686522
- Gpr142 (G protein-coupled receptor 142): Gpr142<tm1Lex>/Gpr142<tm1Lex> PMID:27322810
- Pde10a (phosphodiesterase 10A): Pde10a<tm1Smsh>/Pde10a<tm1Smsh> PMID:24101672
- Nos3 (nitric oxide synthase 3, endothelial cell): Nos3<tm1Plh>/Nos3<tm1Plh> PMID:18413498
- Oprm1 (opioid receptor, mu 1): Oprm1<tm1Loh>/Oprm1<tm1Loh> PMID:16505249
- Tlr2 (toll-like receptor 2): Tlr2<tm1Aki>/Tlr2<tm1Aki> PMID:19841034
- Lepr (leptin receptor): Lepr<db>/Lepr<db> PMID:12136396; Lepr<db-3J>/Lepr<db-3J> PMID:12136396; Lepr<db>/Lepr<db> PMID:9299565; 3 more
- Slc2a4 (solute carrier family 2 (facilitated glucose transporter), member 4): Slc2a4<tm1Mch>/Slc2a4<tm1Mch> PMID:7675081
- Lep (leptin): Lep<ob>/Lep<ob> PMID:4588246
- Slc5a2 (solute carrier family 5 (sodium/glucose cotransporter), member 2): Slc5a2<tm1Lex>/Slc5a2<tm1Lex> PMID:23149623
- Stat4 (signal transducer and activator of transcription 4): Stat4<tm1Gru>/Stat4<+> PMID:15041039
- Ppara (peroxisome proliferator activated receptor alpha): Ppara<tm1Gonz>/Ppara<tm1Gonz> PMID:11723064
- Rpl13a (ribosomal protein L13A): Rpl13a<tm1.1Jesc>/Rpl13a<tm1.1Jesc> PMID:27820699
- Pnpla2 (patatin-like phospholipase domain containing 2): Pnpla2<tm1Rze>/Pnpla2<tm1Rze> PMID:16675698
- Ptprm (protein tyrosine phosphatase receptor type M): Ptprm<em1(IMPC)Rbrc>/Ptprm<em1(IMPC)Rbrc>
